Organism: Mus musculus (genes given as human orthologs)
Source: Harmonizome dataset MPO Gene-Phenotype Associations
Set type: phenotype
Association: gene-phenotype associations from phenotyping studies of knockout mice
Measurement: association by various assays depending on phenotype

Genes (305):
A4GNT, ABCB4, ACOX1, ACP3, ACTB, AHR, AIP, AIRE, ALOX15, AMHR2, ANXA7, APC, APEX1, ARID4A, ASXL1, ATAD5, ATM, ATP11C, ATP2A2, ATP2C1, AURKA, AURKB, B3GNT6, BAD, BCL2,
BECN1, BHLHA15, BHMT, BIN3, BLM, BLNK, BMF, BRAF, BRCA1, BRCA2, BTG3, BUB1, BUB1B, CABLES1, CBX7, CCNDBP1, CD34, CDC20, CDK11A, CDK5RAP2, CDKN1A, CDKN1B, CDKN2A, CDKN2B, CDKN2C,
CDX2, CEBPA, CERS2, CHD2, CHFR, CHUK, COP1, CREBBP, CTNNB1, CTSG, CUL9, CXCR6, CYLD, CYTIP, DCC, DCLRE1A, DDB2, DGKD, DKC1, DNA2, DNAI7, DND1, DOK1, DOK2, DOK3,
DRD2, E2F1, EAF2, EEF1E1, EGR1, ENTPD5, EPM2A, ERRFI1, ESR2, ETV6, EXO1, F3, FAH, FANCD2, FASLG, FBXO4, FEN1, FHIT, FLCN, FLI1, FLT3, FOXM1, FOXN1, FOXO3, FPR2,
FSHR, FZR1, GNAI2, GNMT, GON4L, GPRC5A, GPX7, GRM1, GSTP1, GTF2IRD1, H2AX, HACE1, HCK, HELQ, HIC1, HIVEP3, HMGA1, HMGN1, HPRT1, HR, HRAS, HTATIP2, IFNG, IGHM, IKZF1,
IKZF3, IL10, IL12RB2, IL6ST, ING1, ING2, INPP5D, IQGAP2, IRF1, IRF8, KIT, KITLG, KLF10, KMT2A, KRAS, KRT14, KRT9, LATS1, LIG1, LIG4, LMO7, LTBP4, LZTS1, MAD1L1, MAD2L1,
MAPKAPK5, MC4R, MCM2, MCM4, MCM8, MCM9, MDM2, MEN1, MET, MGMT, MIF, MIR122, MLH1, MMP8, MOS, MSH2, MSH3, MSH6, MSMB, MTF1, MTSS1, MTUS1, MUC2, MUS81, MYC,
MYH14, MZF1, NBN, NCOA3, NCOA5, NDRG1, NF1, NF2, NKX2-8, NME1, NOTCH1, NR1H4, NUAK2, NUDT1, OGG1, PAQR3, PAX6, PDCD4, PER2, PINX1, PKD1, PLK1, PLK3, PML, PMS2,
POLD1, POLE, POLG, POLH, POMC, PPARD, PPP2R1A, PRDM2, PRDX1, PRF1, PRKAR1A, PRKCA, PRKCH, PRKDC, PRL, PRLR, PSMB9, PTCH1, PTEN, PTPRT, RAD50, RASSF1, RASSF5, RB1, RBBP8,
RC3H1, RECQL4, RET, RGPD1, RIGI, RINT1, RNF8, ROBO1, RPA1, RUNX1, S100A4, SAMD9L, SAV1, SCRIB, SFN, SIPA1, SIRT2, SKI, SKIL, SLC29A3, SMAD3, SMAD4, SMAD9, SMAP1, SMARCB1,
SMG1, SMURF2, SOAT1, SOD2, SPI1, SPTBN1, SRPX, SSBP2, STAG1, STK11, STK4, SUV39H1, SUV39H2, TCF3, TCF7, TERC, TES, TET2, TFF1, TGFB1, TGFBI, THRB, TIAM1, TLR2, TMPRSS11D,
TNFRSF13B, TNFRSF1A, TNFRSF1B, TNK1, TOM1L2, TP53, TP53BP1, TP53BP2, TP53INP1, TP63, TP73, TPX2, TRIM24, TRIM62, TSC1, TSC2, TTC7A, TUSC2, TXNIP, UACA, UIMC1, UNG, USP44, VHL, WIF1,
WWOX, XPA, XPC, XRCC6, ZEB1

Gene list: abnormal classified tumor incidence
an anomaly in the expected number of tumors with a specific classification type in a given population in a given time period (Mammalian Phenotype Ontology, MP_0020188)
Link: http://www.informatics.jax.org/searches/Phat.cgi?id=MP:0020188
